# VBY-825

Organism: Homo sapiens
Source: Probes & Drugs

Targets (5):
- CTSF (cathepsin F): inhibitor; biochemical pActivity 8.33
- CTSB (cathepsin B): inhibitor; biochemical pActivity 9.48
- CTSV (cathepsin V): inhibitor; biochemical pActivity 9.6
- CTSS (cathepsin S): inhibitor; biochemical pActivity 9.89
- CTSL (cathepsin L): inhibitor; biochemical pActivity 9.6
